Gene set: pyrophosphatase
Species: Homo sapiens
Database: Harmonizome dataset GeneRIF Biological Term Annotations
Set type: biological term
Association: gene-biological term associations from literature-supported statements describing functions of genes
Measurement: association by literature curation

Genes (13):
ENPP1 TPMT DUT NUDT9 ITPA SPP1 HK1 PPA1 GOT1L1 DCTPP1 PGM1 ALPL CALCOCO1
